Organism: Homo sapiens
Source: miEAA, miRPathDB GO Biological process mature

microRNAs (14):
hsa-miR-16-5p hsa-miR-181a-5p hsa-miR-181b-5p hsa-miR-181c-5p hsa-miR-183-5p hsa-miR-24-3p hsa-miR-27b-3p hsa-miR-424-5p hsa-miR-497-5p hsa-miR-6076 hsa-miR-6758-5p hsa-miR-6797-3p hsa-miR-6856-5p hsa-miR-891b

microRNA set: negative regulation of transforming growth factor beta1 production
